endomembrane system
Sus scrofa, Gene Ontology annotations

A collection of membranous structures involved in transport within the cell. The main components of the endomembrane system are endoplasmic reticulum, Golgi bodies, vesicles, cell membrane and nuclear envelope. Members of the endomembrane system pass materials through each other or though the use of vesicles.

Identifier: GO:0012505
Parent terms: is a cellular anatomical structure
Child terms with annotated genes: nuclear envelope (300); endosome (745); endoplasmic reticulum (1443); Golgi apparatus (1058); clathrin-coated pit (57); transport vesicle (258); secretory granule (258); retromer complex (12); nuclear outer membrane-endoplasmic reticulum membrane network (922); omegasome (3)
Aspect: cellular component
Further genes annotated only to more specific terms: 2991
Evidence codes: IBA biological aspect of ancestor; IEA electronic annotation; ISS sequence or structural similarity

Genes annotated directly (2):
- RAB32 (RAB32, member RAS oncogene family): located in, IEA | is active in, IBA
- SLC2A4 (solute carrier family 2 member 4): is active in, IBA | located in, IEA; ISS

Genes annotated directly: located in, IEA (279):
GLCE, NCSTN, ILDR2, RASL10B, SNX5, ENTPD2, GABARAPL1, VAMP7, CDAN1, TMEM150C, ERRFI1, ABCA3, SFT2D2, YIPF4, TOR1AIP2, GOLT1A, ABCG1, A0A8W4FFV6, GOLT1B, RAP2A, ATP6AP1L, CALR, LOC100523440, VAMP1, PGAP3,
CEND1, RAB37, FNDC3B, RAB4A, ATP9B, PLD1, MMD, CPE, ENTPD7, RAB11B, ABCA14, LRIT1, NPC1, SNX11, LOC100626407, CDC42EP2, FGD4, SLC22A14, UBIAD1, MAP1LC3C, PTPN1, MTMR7, SPNS2, CCDC25, PITPNM1,
CLINT1, PCSK4, SRI, NPC1L1, TMEM63A, SLC22A16, ENTPD4, ATP8B2, MINAR2, ABCG4, JAK2, CDC42EP1, RAB33B, SLC35F1, A0A5G2QRB1, CDC42EP4, A0A8W4FEE8, YKT6, RHEBL1, IGF2R, RND2, VTI1A, APP, ICA1L, TMEM106A,
CNMD, KIAA0319L, KCNQ1, YIPF7, YES1, CHMP7, SFT2D1, CDC42EP3, RAP2C, RAB44, ABCC11, ADAM22, RAB27A, LMTK2, TMEM163, PICALM, RAB2A, LIMK2, NRBP1, TM7SF2, AP1B1, MAN1A2, CREG2, PTPRR, LOC100626505,
MTMR1, ANKRD27, SLC27A4, PSEN2, SLC37A4, CREG1, VPS45, TOR1B, SNX10, MFSD8, LAPTM4B, CHPT1, LLGL1, SYTL3, ARF1, LMAN1, LAPTM4A, ATP2C1, GGCX, CCDC136, DRAM2, PTGES2, PTPN2, A0A8W4FP70, LPAR6,
SLC50A1, ADTRP, YIPF1, ATP8B4, NUCB1, TXNDC5, FAF1, SLC35B4, SLC35F2, LOC100523969, A0A287AX18, PCSK7, PARD3B, VPS39, AP2B1, SLC22A13, SYTL1, M6PR, SLC2A10, NOS1, LAPTM5, A0A5G2QNQ5, SLC27A1, LARS1, LOC100524318,
MMD2, SFT2D3, LOC100524147, LMAN2L, SLC22A11, SYT7, A0A8W4FHF6, K7GT09, GKN1, CAMK1G, MARCHF11, A0A5G2QZ01, NDFIP1, SLC35F6, USP32, SVOPL, SPHK2, AP1G2, MFGE8, A0A8D0PG71, DNM2, LAMP3, TMEM116, BET1, DNM3,
TOR4A, SNAP47, VAMP2, ENTPD3, RAB11A, ADAM15, ATP2C2, SLC22A15, PSEN1, IFT27, LOC100524773, RAC3, LOC100523792, MPPE1, RNF5, JAK3, LMAN2, CACFD1, ILDR1, ATP8A1, DYSF, GCA, SLC22A23, LOC100627089, TOR1A,
NBEA, MAN1A1, SEC23B, SEC31A, CRACR2A, LDLRAD1, AP4S1, PCSK5, JAK1, YIPF5, RASL10A, MTMR4, VTI1B, A0A286ZUU1, VAMP3, PLEKHF2, LPAR4, RHBDF2, A0A8W4FQS5, NHERF2, GDPD5, ICA1, APLP2, MTOR, TMEM43,
ZER1, ZFYVE27, TOR1AIP1, ARHGAP32, ZNRF4, LMTK3, LOC110255287, TMEM106C, AIG1, TM6SF2, NUCB2, ATP9A, SNX32, RUFY3, SEC22B, CD320, LMAN1L, LOC100524499, RAP2B, OSBPL8, TMEM135, RHBDF1, MARK2, MMGT1, YIPF2,
PRICKLE1, YIPF6, LMTK1, SIPA1, FIG4, KIAA0319, RNFT1, FNDC3A, CDC42EP5, MINAR1, LSR, SNX6, LOC100626318, RAB4B, PITPNM2, CEPT1, CHMP1A, PJVK, RAB27B, GALNTL5, SPPL3, SFTPA1, NRXN1, SLC22A3, MBTPS2,
ATP6AP1, GASK1A, LZTR1, GASK1B

Genes annotated directly: is active in, IBA (49):
- NRBP2 (nuclear receptor binding protein 2)
- CYB5D2 (cytochrome b5 domain containing 2)
- NENF (neudesin neurotrophic factor)
- RAB5A (RAB5A, member RAS oncogene family)
- PGRMC1 (progesterone receptor membrane component 1)
- RAB1A (RAB1A, member RAS oncogene family)
- RAB23 (RAB23, member RAS oncogene family)
- A0A287B0H3
- STX4 (syntaxin 4)
- CHID1 (chitinase domain containing 1)
- BPNT2 (3'(2'), 5'-bisphosphate nucleotidase 2)
- DNAJC1 (DnaJ heat shock protein family (Hsp40) member C1)
- VMA12 (vacuolar ATPase assembly factor VMA12)
- CLPTM1L (CLPTM1 like)
- PGRMC2 (progesterone receptor membrane component 2)
- FKBP8 (FKBP prolyl isomerase 8)
- STX16 (syntaxin 16)
- TEX28 (testis expressed 28)
- STX11 (syntaxin 11)
- RAB24 (RAB24, member RAS oncogene family)
- ALG2 (ALG2 alpha-1,3/1,6-mannosyltransferase)
- RAB43 (RAB43, member RAS oncogene family)
- STX7 (syntaxin 7)
- RNF145 (ring finger protein 145)
- RNF139 (ring finger protein 139)
- LPGAT1 (lysophosphatidylglycerol acyltransferase 1)
- TMCC2 (transmembrane and coiled-coil domain family 2)
- SSR4 (signal sequence receptor subunit 4)
- PLD3 (phospholipase D family member 3)
- RAB20 (RAB20, member RAS oncogene family)
- POGLUT3 (protein O-glucosyltransferase 3)
- TMCC3 (transmembrane and coiled-coil domain family 3)
- WLS (Wnt ligand secretion mediator)
- IFT22 (intraflagellar transport 22)
- SYVN1 (synoviolin 1)
- STX5 (syntaxin 5)
- RAB18 (RAB18, member RAS oncogene family)
- STX2 (syntaxin 2)
- LRPAP1 (LDL receptor related protein associated protein 1)
- TMCC1 (transmembrane and coiled-coil domain family 1)
- TMEM230 (transmembrane protein 230)
- POGLUT2 (protein O-glucosyltransferase 2)
- RAB14 (RAB14, member RAS oncogene family)
- STX1A (syntaxin 1A)
- TMX1 (thioredoxin related transmembrane protein 1)
- POGLUT1 (protein O-glucosyltransferase 1)
- CLPTM1 (CLPTM1 regulator of GABA type A receptor forward trafficking)
- STX17 (syntaxin 17)
- MOSPD2 (motile sperm domain containing 2)

Genes annotated directly: is active in, IBA | located in, IEA (5):
LOC110260809, RAB29, RAB38, RAB5B, STX12
